positive regulation of execution phase of apoptosis (GO:1900119)
Rattus norvegicus, miEAA, GO Annotations indirect mature

microRNAs (5):
- rno-miR-181a-5p
- rno-miR-30a-5p
- rno-miR-30b-5p
- rno-miR-30c-5p
- rno-miR-34a-5p
